# phosphatidylinositol transfer activity

Organism: Danio rerio
Source: Gene Ontology annotations
Aspect: molecular function
Evidence codes: IBA biological aspect of ancestor; IDA direct assay; IEA electronic annotation

Removes phosphatidylinositol from a membrane or a monolayer lipid particle, transports it through the aqueous phase while protected in a hydrophobic pocket, and brings it to an acceptor membrane or lipid particle.

Genes annotated directly (4):
- pitpnb (phosphatidylinositol transfer protein, beta): enables, IDA PMID:20545905; IEA; IBA
- pitpnc1b (phosphatidylinositol transfer protein cytoplasmic 1b): enables, IEA; IBA
- pitpnab (phosphatidylinositol transfer protein, alpha b): enables, IEA; IBA
- tnfaip8l3 (tumor necrosis factor, alpha-induced protein 8-like 3): enables, IBA

Genes annotated directly: enables, IEA (4):
pitpnm2, plrdgb, pitpnc1a, pitpnm3

Identifier: GO:0008526
Synonyms: phosphatidylinositol carrier activity
Parent terms: is a lipid transfer activity
